# systematically

Organism: Homo sapiens
Source: Harmonizome dataset GeneRIF Biological Term Annotations
Set type: biological term
Association: gene-biological term associations from literature-supported statements describing functions of genes
Measurement: association by literature curation

Genes (32):
- ACADVL (acyl-CoA dehydrogenase very long chain)
- AGT (angiotensinogen)
- APOE (apolipoprotein E)
- BRCA2 (BRCA2 DNA repair associated)
- CHEK1 (checkpoint kinase 1)
- CHEK2 (checkpoint kinase 2)
- CHGB (chromogranin B)
- CSNK2A1 (casein kinase 2 alpha 1)
- CYP2D6 (cytochrome P450 family 2 subfamily D member 6 (gene/pseudogene))
- EZH2 (enhancer of zeste 2 polycomb repressive complex 2 subunit)
- F8 (coagulation factor VIII)
- FOXO3 (forkhead box O3)
- GPR180 (G protein-coupled receptor 180)
- HCN2 (hyperpolarization activated cyclic nucleotide gated potassium and sodium channel 2)
- HNF1A (HNF1 homeobox A)
- HNF4A (hepatocyte nuclear factor 4 alpha)
- IDE (insulin degrading enzyme)
- LRAT (lecithin retinol acyltransferase)
- LRRK2 (leucine rich repeat kinase 2)
- METAP1 (methionyl aminopeptidase 1)
- METAP2 (methionyl aminopeptidase 2)
- MIR181B1 (microRNA 181b-1)
- NR5A1 (nuclear receptor subfamily 5 group A member 1)
- ONECUT1 (one cut homeobox 1)
- PDCD1 (programmed cell death 1)
- RAD51 (RAD51 recombinase)
- RELA (RELA proto-oncogene, NF-kB subunit)
- S100A10 (S100 calcium binding protein A10)
- TFF1 (trefoil factor 1)
- TFF2 (trefoil factor 2)
- TFF3 (trefoil factor 3)
- TRDMT1 (tRNA aspartic acid methyltransferase 1)
